Relations of Homo sapiens TENT4B in curated interaction databases, through Pathway Commons

TENT4B interacts with ABT1 (BioGRID) [PMID 33961781]; ADARB1 (BioGRID) [PMID 33961781]; ARL4D (BioGRID) [PMID 35844135]; ASCC2 (BioGRID) [PMID 26496610]; BCL7B (BioGRID) [PMID 26496610]; CBX6 (BioGRID) [PMID 33961781]; CHD6 (BioGRID) [PMID 26496610]; CNBP (IntAct/BioGRID) [PMID 28514442, 33961781]; COIL (BioGRID) [PMID 34079125]; DDA1 (BioGRID) [PMID 37689310]; DGCR8 (IntAct/BioGRID) [PMID 28514442, 33961781]; DIAPH2 (BioGRID) [PMID 26496610]; DOT1L (BioGRID) [PMID 35850772]; EHD1 (BioGRID) [PMID 26496610]; ELAVL1 (BioGRID) [PMID 19322201]; ESR1 (IntAct/BioGRID) [PMID 31527615]; ESR2 (BioGRID) [PMID 29509190]; EXOSC10 (BioGRID) [PMID 29395067]; EXOSC4 (BioGRID) [PMID 33961781]; EXOSC5 (BioGRID) [PMID 26496610]; FBL (BioGRID) [PMID 34079125]; FGFBP1 (BioGRID) [PMID 33961781]; GLI4 (BioGRID) [PMID 33961781]; GPATCH4 (BioGRID) [PMID 26496610]; H1-1 (BioGRID) [PMID 33961781].
TENT4B interacts with H1-2 (BioGRID) [PMID 33961781]; H1-3 (BioGRID) [PMID 33961781]; H1-4 (BioGRID) [PMID 33961781]; H1-7 (BioGRID) [PMID 33961781]; H2AB2 (BioGRID) [PMID 33961781]; H2AB3 (BioGRID) [PMID 33961781]; IL17B (BioGRID) [PMID 33961781]; KDF1 (BioGRID) [PMID 32239614]; KRR1 (BioGRID) [PMID 33961781]; KRT6A (BioGRID) [PMID 26496610]; KRT6B (BioGRID) [PMID 26496610]; LYAR (BioGRID) [PMID 33961781]; MACROH2A2 (BioGRID) [PMID 33961781]; MAGEB2 (BioGRID) [PMID 33961781]; MED17 (BioGRID) [PMID 26496610]; MEN1 (BioGRID) [PMID 35850772]; MKI67 (IntAct/BioGRID) [PMID 26949251]; MNDA (IntAct/BioGRID) [PMID 25665578]; MPHOSPH6 (BioGRID) [PMID 33961781]; MPZL1 (BioGRID) [PMID 26496610]; MYBBP1A (BioGRID) [PMID 33961781]; MYC (BioGRID) [PMID 36424410]; NEIL1 (BioGRID) [PMID 33961781]; NEK4 (IntAct/BioGRID) [PMID 25798074]; NIFK (BioGRID) [PMID 26186194, 33961781].
TENT4B interacts with NNT (BioGRID) [PMID 26496610]; NOP56 (BioGRID) [PMID 34079125]; NPM1 (IntAct/BioGRID) [PMID 26186194, 28514442, 33961781]; NPM3 (BioGRID) [PMID 33961781]; NUDT18 (BioGRID) [PMID 26496610]; NUMA1 (BioGRID) [PMID 26496610]; PARP1 (BioGRID) [PMID 35013556]; PEA15 (BioGRID) [PMID 24710276]; PNMA8A (BioGRID) [PMID 33961781]; POLR1G (BioGRID) [PMID 34079125]; PPAN (IntAct/BioGRID) [PMID 28514442, 33961781]; PRKRA (BioGRID) [PMID 33961781]; PSMD2 (BioGRID) [PMID 26496610]; PUM3 (IntAct/BioGRID) [PMID 28514442, 33961781]; PURG (BioGRID) [PMID 33961781]; RABL6 (BioGRID) [PMID 26496610]; RARA (BioGRID) [PMID 26186194, 28514442, 33961781]; RBM28 (BioGRID) [PMID 33961781]; RBM4 (BioGRID) [PMID 33961781]; RBM4B (BioGRID) [PMID 33961781]; RBM6 (BioGRID) [PMID 26496610]; RCL1 (BioGRID) [PMID 26496610]; RNF151 (BioGRID) [PMID 33961781]; RNF4 (BioGRID) [PMID 29180619]; RPL11 (BioGRID) [PMID 33961781].
TENT4B interacts with RPL13 (BioGRID) [PMID 33961781]; RPL13A (BioGRID) [PMID 33961781]; RPL14 (BioGRID) [PMID 33961781]; RPL18A (BioGRID) [PMID 33961781]; RPL28 (BioGRID) [PMID 33961781]; RPL3 (BioGRID) [PMID 33961781]; RPL30 (IntAct/BioGRID) [PMID 28514442, 33961781]; RPL31 (BioGRID) [PMID 34079125]; RPL35 (BioGRID) [PMID 33961781]; RPL36 (BioGRID) [PMID 33961781]; RPL37A (IntAct/BioGRID) [PMID 28514442, 33961781]; RPL4 (BioGRID) [PMID 33961781]; RPL7A (BioGRID) [PMID 33961781]; RPL8 (IntAct/BioGRID) [PMID 26186194, 28514442, 33961781]; RPLP0 (BioGRID) [PMID 33961781]; RPP38 (BioGRID) [PMID 26496610]; RPS19 (BioGRID) [PMID 33961781]; RPS2 (BioGRID) [PMID 33961781]; RPS6 (BioGRID) [PMID 33961781, 34079125]; RPSA (BioGRID) [PMID 33961781]; RRP8 (BioGRID) [PMID 33961781]; RSBN1L (BioGRID) [PMID 26496610]; RTF2 (BioGRID) [PMID 26496610]; SF3B2 (BioGRID) [PMID 26496610]; SMARCA4 (BioGRID) [PMID 26496610].
TENT4B interacts with SNRNP40 (BioGRID) [PMID 37689310]; SORT1 (BioGRID) [PMID 26496610]; SRP14 (BioGRID) [PMID 33961781]; SRSF1 (BioGRID) [PMID 33961781]; SRSF5 (BioGRID) [PMID 33961781]; SRSF6 (BioGRID) [PMID 33961781]; STAU1 (BioGRID) [PMID 30948266]; SURF6 (BioGRID) [PMID 33961781]; TCTN3 (BioGRID) [PMID 26496610]; TOMM22 (BioGRID) [PMID 26496610]; TRIM25 (BioGRID) [PMID 29117863]; UNC119B (BioGRID) [PMID 26496610]; UTP23 (BioGRID) [PMID 33961781]; VIRMA (BioGRID) [PMID 29507755]; WDR46 (BioGRID) [PMID 28514442, 33961781]; ZBTB47 (BioGRID) [PMID 33961781]; ZC3H10 (BioGRID) [PMID 33961781]; ZC3H3 (BioGRID) [PMID 26186194]; ZC3HAV1 (IntAct/BioGRID) [PMID 28514442, 33961781]; ZCCHC14 (BioGRID) [PMID 31801065]; ZCCHC7 (BioGRID) [PMID 21878619]; ZNF2 (IntAct/BioGRID) [PMID 28514442, 33961781]; ZNF330 (BioGRID) [PMID 34079125]; ZNF346 (BioGRID) [PMID 33961781]; ZNF48 (BioGRID) [PMID 33961781].
TENT4B interacts with ZNF574 (BioGRID) [PMID 33961781]; ZNF668 (BioGRID) [PMID 33961781]; ZRANB1 (BioGRID) [PMID 35944360]; ZSCAN25 (BioGRID) [PMID 26496610].
TENT4B is in a complex with MTREX (IntAct) [PMID 14681455, 21855801]; ZCCHC7 (IntAct) [PMID 14681455, 21855801].